motifs
Homo sapiens, Harmonizome dataset GeneRIF Biological Term Annotations

Set type: biological term
Association: gene-biological term associations from literature-supported statements describing functions of genes
Measurement: association by literature curation

Genes (520):
AADAC, ABCB1, ACBD6, ACKR2, ACSL6, ADAMTS1, ADARB1, ADIPOQ, ADRA2B, ADRB2, AGO2, AGPAT1, AGPAT3, AICDA, AIRE, AJUBA, AKT1, AMBP, AMOT, ANKRD1, AP1M1, AP2B1, AP2M1, APC, APEX1,
APLF, APOA1, APOA5, APOBEC3G, APP, AQP1, AQP10, AQP3, AR, ARFGAP1, ARL5B, ARNT, ARRDC3, ASF1A, ATM, ATP6V0A2, ATP7B, ATXN3, AXL, B2M, B3GLCT, B4GALT7, BANF1, BCL11A, BCL6,
BEST1, BIRC5, BMP2, BRCA2, BTRC, C3AR1, CALD1, CAPS, CAST, CCL11, CCM2, CCNA2, CCR3, CCR5, CD209, CD3G, CD40, CD40LG, CD55, CDH23, CDK4, CDKN1A, CDKN2A, CDX2, CEBPA,
CEBPB, CELF1, CENPA, CFTR, CHAF1B, CHCHD4, CHEK1, CHEK2, CILK1, CISH, CLEC1B, CLN3, COL22A1, CPEB1, CPEB4, CREBBP, CRYAA, CRYAB, CRYBA1, CRYBG1, CSK, CSNK2A2, CSNK2B, CTSD, CUL3,
CXCL1, CXCL12, CXCL16, CXCR4, CYTH2, DAXX, DEFB103A, DEFB103B, DICER1, DLC1, DNAJC10, DOK7, DUSP13B, DUSP3, DYNLL1, EFEMP1, EGFR, EHD1, EIF2A, EIF4EBP1, ELAVL1, ELF2, EP300, EPHA2, EPOR,
EPS15, EPS8, ERBB2, ERBB3, ERBB4, ERCC2, ERCC3, ESR1, ESR2, ESRRA, ETS1, EWSR1, F2R, F8, FADD, FAM110A, FAM20C, FANCC, FANCE, FAS, FCAR, FCER2, FCGRT, FEN1, FGFR3,
FKBP14, FMOD, FMR1, FN1, FOS, FOXC1, FOXC2, FOXE3, FOXO3, FRMPD1, FUBP1, FURIN, FUT2, FYRD1, G3BP1, GAB1, GABPA, GADD45A, GATA1, GATA3, GDAP1, GEMIN5, GFER, GGA3, GJD2,
GLRX, GNRHR, GP6, GPN1, GPR183, GPS2, GPSM3, GRB2, GREB1, GSPT1, GYPA, HCLS1, HDAC1, HDAC2, HDAC6, HIF1A, HIRA, HLA-A, HLA-B, HM13, HMBS, HMOX2, HNF4A, HNRNPA1, HNRNPF,
HTR2A, HTT, IFNA2, IFNL2, IGHMBP2, IKBKB, IL10, IL15, IL2, IL4, INS, IQGAP1, IRF1, IRF4, IRS1, ISYNA1, ITCH, ITGA1, ITGA2B, ITGA5, ITGA9, ITGAV, ITGB1, ITGB3, ITGB5,
ITGB6, JUN, KCNK10, KCNK3, KCNMA1, KCNN4, KCNQ2, KHSRP, KIF4A, KIF5B, KIR2DL5A, KIR3DL1, KLF15, KLHL22, KMT2A, KNL1, KRAS, KRT18, KRT3, LANCL1, LAT, LAT2, LATS1, LCK, LCN1,
LEPR, LILRB2, LITAF, LRFN2, LRP1, LRP5, LRP6, LTB4R, LYN, MAGEA11, MAOB, MAPK1, MAPK8, MAPKAPK5, MAPT, MARCO, MARK3, MARS2, MBNL1, MBNL2, MCM3, MCOLN1, MDC1, MDM2, MDM4,
MEF2C, MEG3, MGARP, MICA, MID1, MID2, MIR27A, MMP1, MMP9, MOGS, MPL, MTOR, MTUS1, MUSK, MYB, MYC, MYCN, MYL6B, NANOG, NASP, NBN, NCK1, NDUFS8, NEDD4, NEWENTRY,
NF1, NFAT5, NFKB1, NFYA, NGB, NKX3-1, NONO, NPHS1, NPM1, NR0B2, NR3C1, NSD3, NSMAF, NUB1, NXF1, OAS1, OMD, OSBP, OSCAR, PABPC1, PABPC4, PACSIN1, PAIP1, PARG, PCDH15,
PCNA, PCSK9, PDCD10, PDGFA, PDGFRB, PDIA5, PECAM1, PELI2, PER3, PF4, PGR, PIAS1, PIK3CA, PIN1, PINK1, PKD1L2, PKD1L3, PKD2, PLAAT3, PLK1, PLN, PLP1, POFUT3, POFUT4, POLH,
POLI, POLRMT, POU2F1, PPARGC1A, PPIA, PPM1D, PPP2CA, PPP2R3A, PRKAR1A, PRKDC, PRMT1, PRNP, PTBP1, PTBP2, PTEN, PTF1A, PTH1R, PTK2, PTK6, PTPA, PTPN11, PTPN14, PTPN22, PXN, RAB8A,
RAC1, RAD21, RAN, RANBP2, RBPJ, RBPJL, RCAN1, RECK, RECQL4, REST, RET, RFC1, RHD, RHO, RIPK1, RIPK3, RN7SL3, RNF4, RNMT, RPA2, RPS13, RPTOR, RREB1, S100A13, S100B,
S1PR1, SCARB2, SDC1, SDC2, SDC3, SDC4, SEPTIN9, SERPINF2, SFPQ, SH3BP5, SLC25A25, SLC26A4, SLC28A3, SLC31A1, SLC40A1, SMARCAL1, SMG6, SMN1, SNAP25, SNCAIP, SNW1, SNX27, SOCS1, SOCS3, SORCS1,
SP1, SP2, SP3, SPEN, SPI1, SPP1, SQSTM1, SRA1, SRC, SRRM4, SRSF2, SSB, SST, SSTR5, STAB1, STAB2, STAG1, STAG2, STAT6, STAU1, STX8, SUDS3, SUMO1, SUMO2, SUMO3,
SVIP, SYK, SYN1, SYVN1, TAF9, TAL1, TAP1, TAP2, TAX1BP3, TCF3, TCF7L2, TDG, TDRKH, TERT, TFAP4, TGFB1, TGFBI, THBS1, TIA1, TIAL1, TLR9, TNF, TNFRSF10A, TNFRSF10B, TNFRSF8,
TNRC6A, TP53, TP53BP1, TRA, TRADD, TRAF1, TRAF6, TRB, TSHR, TTN, TWIST1, TXN, TXNIP, TYROBP, U2AF2, UCP1, UIMC1, UNG, UPK1B, USP17L9P, USP7, VCP, VGLL4, VHL, VPS26A,
VSNL1, VSX2, WBP1, WBP2, WFS1, WLS, WNK3, WWOX, XIAP, XPO1, XYLT1, XYLT2, YAP1, YBX1, YWHAB, YWHAQ, YWHAZ, ZFPM1, ZNF133, ZNF468
